SNU1272
Homo sapiens, Harmonizome dataset CCLE Cell Line Gene Expression Profiles

cell line derived from kidney (Cancer Cell Line Encyclopedia)

Set type: cell line
Association: gene-cell line associations by differential expression of gene across cell lines
Measurement: gene expression by microarray

High expression (192):
ANKRD33B, PTPN14, SMAD5, DCAF6, TNFSF10, PFDN1, OLA1, ELFN2, HOATZ, HNF1B, ALPK2, BICC1, POGLUT2, ADAP2, SLC22A2, PAX2, TRPC7, PTTG1IP, CNPPD1, FAM149A, PICALM, NTPCR, CDIP1, DPY19L2, DGCR11,
EDN1, CSF2, CTSZ, DOCK1, MPZL1, NDST1, PDE11A, GALNT14, GLS, HOGA1, ENTPD7, GBF1, C5orf46, SYNPO, TNFAIP6, NAP1L1, DRAM1, C5orf15, PDGFB, CCDC148, MMAA, SLCO4C1, CDKN1A, PGRMC2, ABLIM3,
PARD3, PFKFB3, MPC2, TGFA, BIVM, KIFBP, LOC729970, TRIM8, GFRA1, SYT13, TUFT1, POFUT4, MARCHF3, STAMBP, HIF1AN, KMO, PSTK, TBC1D12, RAB42, ESD, PLEKHH2, DPCD, TMEM92, JADE1, HSPA12A,
ELL2, EVA1A, QRFPR, FARP1, HDLBP, HBEGF, DEPP1, AP3M1, NLN, GPN1, C10orf88, GPR108, NCEH1, SLC29A1, GAL3ST1, SLC15A4, KCTD11, APLF, DHCR24, CYP27A1, AIF1L, LOC100507487, BCKDK, KCTD4, SLC2A1,
TLCD4, WWC1, LOC100506498, FRA10AC1, TMEM50A, BTG4, SLITRK2, SFXN3, UBA6, PLEKHA2, IL6, TIMD4, SMAD5-AS1, TNIP1, MARCHF2, FGB, FAM53A, IL32, SLC6A13, AK4, KIAA1191, VCAM1, ACTR1A, CXorf38, APOL1,
OGFRL1, SLC3A1, FHIP2A, PFKP, ASB5, EPB41L3, WDR11, FAM114A2, CARD10, ABCA17P, UBE2D2, BLOC1S2, FBXL2, CDK18, ODAPH, AMPD2, SLC1A1, GLRX3, RNASET2, SLC17A1, NME7, DYNC2LI1, SMAD7, EGOT, SMPDL3A,
PROCR, GLDC, PDZK1IP1, GEMIN8, ZPLD1, CDR2, RASA1, CD70, LFNG, VPS26A, NNMT, COXFA4L2, ERGIC1, UNC5CL, GNAI3, DUSP23, ARL3, VSTM4, OPTN, LOC100422737, IFFO2, ASB2, PTPN13, SIK2, HPS6,
RNF14, NUAK2, VCAN, MMS19, ACADL, KLHDC7A, LOC100506271, GGACT, POU3F3, HARS2, NDFIP1, SHISA9, DUSP1, ROPN1L, GLYATL1, ADAMTS9-AS2, PTCHD4

Low expression (288):
MTMR1, MPIG6B, RASGRP4, CDH5, NWD2, KCNJ3, RPH3A, LOC400692, P2RY8, RSRC1, MGC16025, PBRM1, LRRC2, TCL1B, MOG, SLC25A33, FANCM, ADCK1, PRMT2IP, COX5A, CYP7B1, MARVELD1, DKFZP434A062, KLHL1, TCP10L,
SAP25, SNAI3, LOC645321, HS3ST6, MUCL3, EXOSC6, SERPINB13, LINC00518, EXO5, CASS4, ATP1A2, RPP14, CDKN2A-AS1, CHRNE, ZNF501, FSCB, CEND1, RFPL3S, SLC7A9, PLA2G7, SAG, MGA, IGSF22, NRDE2, ZBTB20-AS1,
BNC1, PANK4, MARCKSL1, AHSA1, S1PR5, HSH2D, LY6G5C, OR8D1, MYT1L, ASIC4, OR4N4, CDH13, KLRB1, RDH16, ITIH4, NR4A1, HIF1A, PSME3IP1, HOTAIR, NGDN, STPG4, EDC3, HRH2, H2AC17, CNTRL,
HCG9, UNC5C, GALK2, C15orf61, FGD5, ZDHHC4, SUPT16H, ANKRD24, AFG2B, FAN1, SLC5A1, MFN2, PAGE5, TECTB, ZNF208, AAGAB, RELL2, ABHD5, PHF19, ZNF566, RERGL, CTU2, TMEM63C, TMEM40, TMEM242,
SLC24A4, LOC100506530, WDR59, LOC93432, TBX4, CALCB, MIR9-1HG, FCRL1, CHCHD10, WRAP73, LINC00301, CALM1, BCL11B, USP11, SF3B3, SHROOM1, DSG1, ATAD3B, C3orf22, POLR2C, KNG1, CTCF, LEO1, LINC00308, UBE2U,
ZNF770, TSBP1, HIGD1B, MAPK6, PCDHB3, ALOX12B, SEPTIN3, TAF1C, PPP4R2, WWOX, RPL3L, SLC9A5, SSUH2, KCNB2, LINC01553, SOX8, SNTG1, SLC25A35, ANPEP, CNTN2, SLC17A8, SRP14, OXGR1, ADAMTSL2, RTRAF,
NOP9, C6orf120, RAMP2, ZKSCAN7, NFATC3, CTDSPL2, LINC01555, PSMA4, CIAPIN1, LTV1, IGSF10, SELENOK, FDCSP, MAPKBP1, ALDH5A1, CSN1S2AP, MEIOC, RBFOX1, TRBC2, PANX3, NME8, C3orf36, ASPNAT, SPN, HSD11B2,
PPM1E, STRA6, LDAH, POM121L9P, IGHV4-31, CEP128, PIF1, ADAT1, CCR9, MMRN1, TAMALIN, ATP9A, WRN, CPO, HTN3, AQR, ZC3H18, KRTAP4-3, AVPR1B, TRAV12-2, IPCEF1, RTL5, TRAPPC2L, LRMDA, BRD7,
KHDC1L, CKB, USF3, FANCD2, LINC00901, KLK6, PNLDC1, GCG, LAMA4, CBLL2, AXIN2, SCD5, CENPN, AQP5, DCXR, MRPL46, UBIAD1, DPH6, TEX47, SIGLEC17P, EXD1, GABRR3, BRPF1, CDH9, CPSF2,
PAPOLA, ABHD10, MED6, FCRLA, KNL1, HS3ST2, VIPR2, MMP11, NEIL1, CLASP2, D21S2088E, THRSP, TUBGCP4, SOCS4, CCDC160, DPP6, CCR3, CBX4, GRIN2D, KCNH1, CLIP3, COL11A2, HDGFL3, ATP1B4, SLC9A3,
OLIG1, LOC100130100, ETV7, LRFN1, MCHR2, MPHOSPH6, LOC100505932, TEDC1, C8orf34, ARMCX5, RAD54L2, ERH, ZNF302, CFAP74, SLC3A2, MAP10, MATCAP1, SLC7A6, CES5A, MUC5B, TP73, RBM25, KNSTRN, ZNF710, HMGA1,
PODNL1, AP5M1, RFTN2, CRYGC, SIAH1, LINC00593, PRDM2, REG1CP, HERC1, MEF2A, H1-10, FBXO33, KIAA0586
